RHOXF2B (Rhox homeobox family member 2B)
Homo sapiens, TransmiR v3, ChIP-seq

Level 1: binding at a predicted promoter (1):
- hsa-mir-12136

Level 2: binding at a promoter supported by high-throughput data (1):
hsa-mir-612
